# threonine synthase activity

Organism: Candida albicans SC5314
Source: Gene Ontology annotations
Aspect: molecular function
Evidence codes: IBA biological aspect of ancestor

Catalysis of the reaction: O-phospho-L-homoserine + H2O = L-threonine + phosphate.

Genes annotated directly (1):
- THR4 (threonine synthase): enables, IBA

Identifier: GO:0004795
Parent terms: is a carbon-oxygen lyase activity, acting on phosphates
